Ventricular Fibrillation, Paroxysmal Familial, 1
Homo sapiens, Rat Genome Database disease ontology annotations

Identifier: DOID:9008112
Synonyms: VENTRICULAR FIBRILLATION, PAROXYSMAL FAMILIAL, TYPE 1; VF1
Parent terms: is a Paroxysmal Ventricular Fibrillation
Evidence codes: IAGP association of genotype and phenotype

Genes annotated directly (2):
- DPP6 (dipeptidyl peptidase like 6): IAGP from ClinVar PMID:25741868
- SCN5A (sodium voltage-gated channel alpha subunit 5): IAGP from ClinVar; IAGP from ClinVar PMID:10508990; IAGP from ClinVar PMID:10532948; 51 more | susceptibility, IAGP from OMIM
